# carbamoyl-phosphate synthase complex

Organism: Saccharomyces cerevisiae S288C
Source: Gene Ontology annotations
Aspect: cellular component
Evidence codes: IBA biological aspect of ancestor; IDA direct assay; IPI physical interaction

A protein complex that catalyzes the formation of carbamoyl phosphate; comprises a small subunit that binds and cleaves glutamine, and a large subunit that accepts the ammonia group cleaved from glutamine, binds all of the remaining substrates and effectors, and carries out all of the other catalytic events.

Genes annotated directly (2):
- CPA1 (carbamoyl-phosphate synthase (glutamine-hydrolyzing) CPA1): part of, IDA PMID:206535; IPI PMID:206535; IBA
- CPA2 (carbamoyl-phosphate synthase (glutamine-hydrolyzing) CPA2): part of, IDA PMID:206535; IPI PMID:206535

Identifier: GO:0005951
Synonyms: carbamoyl phosphate synthase complex
Parent terms: is a catalytic complex; part of cytoplasm
